# regulation of defense response

Organism: Macaca mulatta
Source: Gene Ontology annotations
Aspect: biological process
Further genes annotated only to more specific terms: 636
Evidence codes: IEA electronic annotation

Any process that modulates the frequency, rate or extent of a defense response.

Genes annotated directly (3):
- FBXL2 (F-box and leucine rich repeat protein 2): involved in, IEA
- FBXL20 (F-box and leucine rich repeat protein 20): involved in, IEA
- LACC1 (laccase domain containing 1): involved in, IEA

Identifier: GO:0031347
Parent terms: is a regulation of response to stress
Regulates: regulates defense response
Child terms with annotated genes: regulation of antimicrobial humoral response (7); negative regulation of defense response (182); positive regulation of defense response (347); regulation of innate immune response (392); regulation of defense response to virus (46); regulation of inflammatory response (269); regulation of defense response to fungus (4); regulation of defense response to bacterium (14); regulation of behavioral fear response (5)
